Organism: Homo sapiens
Source: DSigDB
Evidence: PubChem bioassay activity

Targets (1):
- PTGER2 (prostaglandin E receptor 2)

Compound: CHEMBL521784
